Organism: Homo sapiens
Source: ChEA3 tissue library, heart
Content: genes co-expressed with the factor in samples of this tissue

Co-expressed genes (300):
ZNF544, ZNF440, ZNF260, DCAF16, GTF2H2, RBMXL1, ZNF493, ZNF100, ZBTB40, ZNF486, ZNF677, METTL2B, ZNF83, CEP135, FNTA, MRE11, PAAF1, TMEM68, SANBR, CEP76, THAP5, WDR12, NRDE2, ORC4, CEP295,
POC1B, NPAT, TAF1, SLC35E3, MCF2L2, NME6, INIP, THADA, TAF8, NFATC2IP, DNAL1, ZNF844, ZNF652, RRP8, ZNF566, SPAST, RPAP2, ZNF765, SMU1, TTC19, TYW5, USPL1, CILK1, ZNF253, NT5DC3,
REL, SGK3, ZNF724, EYS, TRPV1, CRYBB2P1, ZNF585A, ZNF785, CEP41, SS18L1, EFCAB11, ERCC4, EED, KRAS, ANKRD36B, ALG11, DHODH, TNFRSF9, MMS22L, REXO1L1P, HERPUD2, ASB7, PRKD3, ZNF439, BRAF,
PIAS2, VTI1A, C12orf76, TRIQK, NBPF20, EPB41L4A, COQ7, GOLGA2P5, PRPSAP2, FCF1, COMMD2, FAM111A, SPINK9, ATP10B, COA1, ZNF345, ZNF826P, ZSWIM1, SEC14L6, CASP10, TMEM45A, GADL1, RSRP1, VIRMA, PROSER3,
WIPF1, RP11-484L7.2, GMPS, FAM241A, USP54, MRI1, ADARB1, TSNAX, AP1G1, GPN2, DPF2, DUSP19, CAMSAP1, GARRE1, C5AR2, RPS6KA5, UNC13B, CCDC125, FAM161A, GCNT3, ARHGEF39, SMCR8, POLQ, GSG1, ST7L,
CSAD, NEIL3, ZFP64, SLC36A4, UGGT2, ZNF556, PURB, PSMD12, MYSM1, ACAP2, THEM4, RP11-80H18.3, ATXN7, MRNIP, TRIM66, NIBAN3, MTBP, USP33, SPEN, MRPL48, MYORG, PPP6C, LRTOMT, SOX6, ZNF687,
RFC4, NAV3, DSTYK, PLEKHD1, RP11-586D19.1, PSD4, SGO2, PLEKHH2, SDCCAG8, ERICH1, BRCA2, PRP4K, NDC80, MIPOL1, APOBEC3G, TMTC4, DCDC1, ZNF583, TENM1, ACBD7, WTIP, STAP2, CLCN2, CCDC57, UBA5,
CATSPERG, DMXL2, AC141586.5, DDX25, ANKMY1, ADH4, MOCS3, ATM, PRDM7, ZNF114, SLC33A1, GALK2, TONSL, SCUBE1, RP11-347C12.3, DAB1, NTRK3, ZNF419, BRPF1, TSPEAR, NEK2, FBXW2, FBXO24, SLC51A, SIPA1L3,
PKD1L2, WAPL, GPR183, C21orf58, EP400P1, RP11-386I23.1, ADCY1, B3GALT1, GCNT2, KIF18B, ATR, FEM1B, ADAT1, SLC27A5, ZNF595, KMT2E, CTD-3105H18.18, A1BG, GLE1, SSUH2, MANSC1, KPNA5, SLIRP, TMEM116, DNM1P51,
CFAP74, SLC19A3, CLK3, ARHGAP8, COLEC12, AP003068.18, RP11-451G4.2, GIMAP2, CASP8, PLEKHA2, MDS2, GALR1, USP19, ZFR2, MAGIX, ZNF431, C16orf95, ACTG1P9, DYNC2LI1, TSPAN19, INPP5F, RP11-526A4.1, AK7, TMEM191C, RP3-499B10.3,
PCDHA9, IPO9, PTGES3L, FRMPD1, KCNAB3, KLK10, RIMKLBP2, CNTN1, AMDHD1, GCM1, SLC23A2, KHDC4, ELAPOR1, ZNF721, POU2F1, CAMK1G, SLC26A8, KRT15, KB-1980E6.2, BOD1L1, GSDMA, ZMAT1, ABCC2, MROH8, ARSK,
CPEB1, GTF2IP13, CD101, EEF1A1P4, IFT20, ZNF776, FRRS1L, NUDT12, BMP8B, LRMDA, DCUN1D4, DDX46, TGFA, RP11-820K3.3, MAP3K15, LAX1, KLF2P4, KCNJ10, TTI2, CDH15, HMGB1P8, ZNF141, RP11-212P7.1, PGS1, SDR42E1

Transcription factor: ZNF320 (zinc finger protein 320)
